FZR1 (Homo sapiens): relations recorded in curated interaction databases (part 1 of 2)

FZR1 interacts with AAMP (BioGRID) [PMID 33306668]; AAR2 (BioGRID) [PMID 33306668]; ABCB1 (BioGRID) [PMID 33306668]; ABCF1 (BioGRID) [PMID 33306668]; ABCF2 (BioGRID) [PMID 33306668]; ACAD11 (BioGRID) [PMID 33306668]; ACOD1 (BioGRID) [PMID 33306668]; ACTC1 (BioGRID) [PMID 33306668]; ACTR1A (BioGRID) [PMID 33306668]; ADRM1 (BioGRID) [PMID 33306668]; AHCYL1 (BioGRID) [PMID 33306668]; AHSA1 (BioGRID) [PMID 33306668]; AIFM1 (BioGRID) [PMID 33306668]; AIMP2 (BioGRID) [PMID 33306668]; AKAP8 (BioGRID) [PMID 33306668]; AKAP8L (BioGRID) [PMID 33306668]; AKT1 (BioGRID) [PMID 28205554, 33306668]; AKT1S1 (BioGRID) [PMID 28205554]; ALDH1L2 (BioGRID) [PMID 33306668]; ALDH3A2 (BioGRID) [PMID 33306668]; ALDOA (BioGRID) [PMID 33306668]; ALYREF (BioGRID) [PMID 33306668]; AMBRA1 (BioGRID) [PMID 33306668]; ANAPC1 (IntAct/DIP/BioGRID/HPRD) [PMID 10500174, 12956947, 21186364, 25043029, 26083744, 28514442 and 3 more]; ANAPC10 (IntAct/DIP/BioGRID) [PMID 10500174, 12956947, 21186364, 25043029, 26083744, 33306668].
FZR1 interacts with ANAPC11 (IntAct/DIP/BioGRID) [PMID 12956947, 18662541, 25043029, 26083744]; ANAPC13 (IntAct/DIP/BioGRID) [PMID 25043029, 26083744, 28514442, 33306668, 33961781]; ANAPC15 (IntAct/DIP/BioGRID) [PMID 25043029, 26083744, 26496610, 33961781]; ANAPC16 (IntAct/DIP/BioGRID) [PMID 25043029, 26083744, 33306668, 33961781, 35271311]; ANAPC2 (IntAct/DIP/BioGRID/HPRD) [PMID 9811605, 10500174, 12956947, 16287863, 21135578, 21186364 and 9 more]; ANAPC4 (IntAct/DIP/BioGRID/HPRD) [PMID 10500174, 12956947, 21186364, 23078409, 25043029, 25673878 and 5 more]; ANAPC5 (IntAct/DIP/BioGRID/HPRD) [PMID 10500174, 12956947, 21186364, 23160376, 25043029, 26083744 and 3 more]; ANAPC7 (IntAct/DIP/BioGRID/HPRD) [PMID 10500174, 12956947, 21186364, 23160376, 25043029, 26083744 and 2 more]; ANK2 (BioGRID) [PMID 33306668]; ANKRD17 (BioGRID) [PMID 33306668]; ANP32A (BioGRID) [PMID 33306668]; ANXA2 (BioGRID) [PMID 33306668]; AP3M1 (BioGRID) [PMID 33306668]; APC2 (HPRD) [PMID 17187060]; APEX1 (BioGRID) [PMID 28986522]; APLF (BioGRID) [PMID 33306668]; AQR (BioGRID) [PMID 33306668]; AR (BioGRID) [PMID 27312068]; ARCN1 (BioGRID) [PMID 33306668]; ARF4 (BioGRID) [PMID 33306668]; ARHGAP32 (BioGRID) [PMID 23226367]; ARHGEF12 (BioGRID) [PMID 33306668]; ARHGEF2 (BioGRID) [PMID 33306668]; ARID4B (BioGRID) [PMID 33306668]; ARL8A (BioGRID) [PMID 33306668].
FZR1 interacts with ARNT (BioGRID) [PMID 28205554]; ASCC1 (BioGRID) [PMID 33306668]; ASF1B (BioGRID) [PMID 33306668]; ASPM (BioGRID) [PMID 33306668]; ATAD3B (BioGRID) [PMID 33306668]; ATF1 (BioGRID) [PMID 33306668]; ATP2B1 (BioGRID) [PMID 33306668]; ATP5F1D (BioGRID) [PMID 33306668]; ATP5MK (BioGRID) [PMID 33306668]; ATP5PO (BioGRID) [PMID 33306668]; ATXN2 (BioGRID) [PMID 33306668]; ATXN2L (BioGRID) [PMID 33306668]; AURKA (BioGRID) [PMID 17895985, 28205554, 30498084]; AURKB (BioGRID) [PMID 15923616, 29449677]; BAG2 (BioGRID) [PMID 33306668]; BAG3 (BioGRID) [PMID 33306668]; BAG6 (BioGRID) [PMID 33306668]; BANF1 (BioGRID) [PMID 33306668]; BAZ1B (BioGRID) [PMID 33306668]; BCAS2 (BioGRID) [PMID 33306668]; BECN1 (BioGRID) [PMID 28205554]; BEX1 (BioGRID) [PMID 25640309]; BLID (BioGRID) [PMID 25640309]; BLOC1S1 (BioGRID) [PMID 33306668]; BMS1 (BioGRID) [PMID 33306668].
FZR1 interacts with BOLA2 (BioGRID) [PMID 33306668]; BOLA2B (BioGRID) [PMID 33306668]; BORA (BioGRID) [PMID 33306668, 33961781]; BRSK2 (BioGRID) [PMID 23029325]; BTAF1 (BioGRID) [PMID 33306668]; BTRC (BioGRID) [PMID 23972993, 32345958]; BUB1 (BioGRID) [PMID 33306668]; BUB1B (BioGRID) [PMID 23091007, 25505175, 33306668]; BUB3 (BioGRID) [PMID 33306668]; BUD23 (BioGRID) [PMID 33306668]; BYSL (BioGRID) [PMID 33306668]; BZW2 (BioGRID) [PMID 33306668]; C16orf87 (IntAct/BioGRID) [PMID 28514442, 33961781]; C19orf53 (BioGRID) [PMID 33306668]; C1QBP (BioGRID) [PMID 33306668]; C7orf25 (IntAct/HPRD) [PMID 16169070]; C7orf50 (BioGRID) [PMID 33306668]; CACYBP (BioGRID) [PMID 33306668]; CAD (BioGRID) [PMID 33306668]; CAPRIN1 (BioGRID) [PMID 33306668]; CAPZA1 (BioGRID) [PMID 33306668]; CAPZA2 (BioGRID) [PMID 33306668]; CASP14 (BioGRID) [PMID 33306668]; CAST (BioGRID) [PMID 33306668]; CCDC124 (BioGRID) [PMID 33306668].
FZR1 interacts with CCDC137 (BioGRID) [PMID 33306668]; CCDC8 (BioGRID) [PMID 33306668]; CCL5 (BioGRID) [PMID 25640309]; CCN2 (IntAct/BioGRID) [PMID 28514442, 33961781]; CCNA1 (BioGRID) [PMID 11340163, 16413484, 18722180, 19477924, 23972993, 31420536 and 1 more]; CCNA2 (IntAct/BioGRID) [PMID 18485873, 19483727, 21700221, 26186194, 27653696, 28514442 and 4 more]; CCNB1 (BIND/IntAct/BioGRID/HPRD) [PMID 11562349, 11598127, 12956947, 14701726, 15916961, 16365295 and 29 more]; CCND1 (BioGRID) [PMID 20439707]; CCND2 (BioGRID) [PMID 28205554]; CCNE1 (BioGRID) [PMID 28205554]; CCNF (BioGRID) [PMID 27653696]; CCNK (BioGRID) [PMID 33306668]; CCT2 (BioGRID) [PMID 33306668, 33961781]; CCT3 (BioGRID) [PMID 33306668]; CCT4 (BioGRID) [PMID 33306668]; CCT5 (BioGRID) [PMID 33306668]; CCT6A (BioGRID) [PMID 33306668]; CCT7 (BioGRID) [PMID 33306668, 33961781]; CCT8 (BioGRID) [PMID 33306668]; CD2BP2 (BioGRID) [PMID 33306668]; CDC14A (BioGRID/HPRD) [PMID 11598127]; CDC14B (IntAct/BioGRID) [PMID 18662541]; CDC16 (IntAct/DIP/BioGRID/HPRD) [PMID 10500174, 12956947, 20360068, 21186364, 25043029, 26083744 and 6 more]; CDC20 (BioGRID/HPRD) [PMID 9811605, 16287863, 17403670, 23091007, 23643811, 33306668]; CDC23 (IntAct/DIP/BioGRID/HPRD) [PMID 10500174, 12956947, 20360068, 21186364, 23708001, 25043029 and 7 more].
FZR1 interacts with CDC25A (BioGRID) [PMID 12234927, 19477924, 33306668]; CDC26 (IntAct/DIP/BioGRID) [PMID 12956947, 20360068, 25043029, 25723520, 26083744, 28514442 and 2 more]; CDC27 (BIND/IntAct/DIP/BioGRID/HPRD) [PMID 9734353, 9811605, 10500174, 11340163, 12097298, 12797865 and 34 more]; CDC40 (BioGRID) [PMID 33306668]; CDC5L (BioGRID) [PMID 33306668]; CDC6 (BioGRID) [PMID 10995389, 14701726, 21768287]; CDC73 (BioGRID) [PMID 33306668]; CDCA3 (IntAct/BioGRID) [PMID 26186194, 28514442, 33306668, 33961781]; CDCA5 (DIP) [PMID 21186364]; CDH18 (BioGRID) [PMID 33306668]; CDK1 (IntAct/BioGRID) [PMID 20581839, 28514442, 33306668, 33961781]; CDK12 (BioGRID) [PMID 33306668]; CDK2 (IntAct/BioGRID/HPRD) [PMID 11340163, 12560341, 23670162, 23972993, 26083744, 28514442 and 2 more]; CDK20 (BioGRID) [PMID 33306668]; CDK4 (BioGRID) [PMID 28205554]; CDK5 (BioGRID) [PMID 18818692, 22654103, 23589330]; CDK5R1 (BioGRID) [PMID 33306668]; CDK6 (BioGRID) [PMID 28205554]; CDKN1A (BioGRID) [PMID 33306668]; CDKN2A (BioGRID) [PMID 28205554, 33306668]; CDKN2B (BioGRID) [PMID 28205554]; CDR2 (BioGRID) [PMID 20383333]; CDT1 (BioGRID) [PMID 18162579, 33306668]; CEBPZ (BioGRID) [PMID 33306668]; CENPU (BioGRID) [PMID 33306668].
FZR1 interacts with CFL1 (BioGRID) [PMID 33306668]; CFTR (IntAct) [PMID 26618866]; CHAF1B (BioGRID) [PMID 33306668]; CHCHD2 (BioGRID) [PMID 33306668]; CHEK1 (BioGRID) [PMID 32345958, 33306668]; CHERP (BioGRID) [PMID 33306668]; CHRAC1 (BioGRID) [PMID 33306668]; CIRBP (BioGRID) [PMID 33306668]; CISD1 (BioGRID) [PMID 33306668]; CKAP2 (BioGRID) [PMID 17339342, 33306668]; CKAP4 (BioGRID) [PMID 33306668]; CKAP5 (BioGRID) [PMID 33306668]; CKB (BioGRID) [PMID 33306668]; CKM (BioGRID) [PMID 33306668]; CKMT1A (BioGRID) [PMID 33306668]; CKMT1B (BioGRID) [PMID 33306668]; CKS1B (BioGRID) [PMID 15014502, 33306668]; CKS2 (IntAct/BioGRID) [PMID 28514442, 33306668, 33961781]; CLASP2 (BioGRID) [PMID 33306668]; CLNS1A (BioGRID) [PMID 33306668]; CLPX (BioGRID) [PMID 33306668]; CLSPN (IntAct/BioGRID) [PMID 18662541, 19477924, 33306668]; CMC2 (BioGRID) [PMID 33306668]; CMSS1 (BioGRID) [PMID 33306668]; COA6 (BioGRID) [PMID 33306668].
FZR1 interacts with COL28A1 (BioGRID) [PMID 33306668]; COPA (BioGRID) [PMID 33306668]; COPB1 (BioGRID) [PMID 33306668]; COPB2 (BioGRID) [PMID 33306668]; COPE (BioGRID) [PMID 33306668]; COPG2 (BioGRID) [PMID 33306668]; COPZ1 (BioGRID) [PMID 33306668]; COX5A (BioGRID) [PMID 33306668]; CPSF1 (BioGRID) [PMID 33306668]; CPSF2 (BioGRID) [PMID 33306668]; CPSF3 (BioGRID) [PMID 33306668]; CPSF6 (BioGRID) [PMID 33306668]; CPSF7 (BioGRID) [PMID 33306668]; CRNKL1 (BioGRID) [PMID 33306668]; CSAD (BioGRID) [PMID 33306668]; CSDE1 (BioGRID) [PMID 33306668]; CSF3R (BioGRID) [PMID 17001306]; CSNK1A1 (BioGRID) [PMID 33306668]; CSNK1D (BioGRID) [PMID 33306668, 36736316]; CSNK1E (BioGRID) [PMID 36736316]; CSTF3 (BioGRID) [PMID 33306668]; CTBP2 (BioGRID) [PMID 33306668]; CTNNA2 (BioGRID) [PMID 33306668]; CTNNB1 (BioGRID) [PMID 33306668]; CTNNBL1 (BioGRID) [PMID 33306668].
FZR1 interacts with CTR9 (BioGRID) [PMID 33306668]; CTSA (BioGRID) [PMID 33961781]; CUEDC2 (IntAct/BioGRID) [PMID 23776205, 26186194, 28514442, 33306668, 33961781]; CUL1 (BioGRID) [PMID 23972993, 33306668]; CUL2 (BioGRID) [PMID 33306668]; CUL4A (BioGRID) [PMID 33306668]; CYLD (BioGRID) [PMID 35131382]; CYP17A1 (BioGRID) [PMID 25640309]; CYP24A1 (BioGRID) [PMID 32165494]; DAGLA (BioGRID) [PMID 33306668]; DAP3 (BioGRID) [PMID 33306668]; DARS1 (BioGRID) [PMID 33306668]; DAXX (BioGRID) [PMID 23239745]; DBR1 (BioGRID) [PMID 33306668]; DCAF5 (BioGRID) [PMID 33306668]; DCAF7 (BioGRID) [PMID 33306668]; DCPS (BioGRID) [PMID 25043029, 27120157, 27601667]; DCTN1 (BioGRID) [PMID 33306668]; DCTN2 (BioGRID) [PMID 33306668]; DDB1 (BioGRID) [PMID 20395298, 33306668]; DDOST (BioGRID) [PMID 33306668]; DDX17 (BioGRID) [PMID 33306668]; DDX20 (BioGRID) [PMID 33306668]; DDX21 (BioGRID) [PMID 33306668]; DDX24 (BioGRID) [PMID 33306668].
FZR1 interacts with DDX27 (BioGRID) [PMID 33306668]; DDX39B (BioGRID) [PMID 33306668]; DDX3X (BioGRID) [PMID 33306668]; DDX47 (BioGRID) [PMID 33306668]; DDX5 (BioGRID) [PMID 33306668]; DDX54 (BioGRID) [PMID 33306668]; DDX55 (BioGRID) [PMID 33306668]; DDX6 (BioGRID) [PMID 33306668]; DHX15 (BioGRID) [PMID 33306668]; DHX29 (BioGRID) [PMID 33306668]; DHX30 (BioGRID) [PMID 33306668]; DHX37 (BioGRID) [PMID 33306668]; DHX57 (BioGRID) [PMID 33306668]; DHX9 (BioGRID) [PMID 33306668]; DIMT1 (BioGRID) [PMID 33306668]; DKK3 (BioGRID) [PMID 25640309]; DLC1 (BioGRID) [PMID 33306668]; DLK1 (BioGRID) [PMID 33306668]; DNAJA1 (IntAct/BioGRID/HPRD) [PMID 16169070, 33306668]; DNAJA2 (BioGRID) [PMID 33306668]; DNAJA3 (BioGRID) [PMID 33306668]; DNAJA4 (BioGRID) [PMID 33306668]; DNAJB1 (BioGRID) [PMID 33306668]; DNAJB12 (BioGRID) [PMID 33306668]; DNAJC19 (BioGRID) [PMID 33306668].
FZR1 interacts with DNAJC21 (BioGRID) [PMID 33306668]; DNAJC7 (BioGRID) [PMID 33306668]; DNM1L (BioGRID) [PMID 21325626]; DNMT1 (BioGRID) [PMID 33306668]; DPF2 (BioGRID) [PMID 33306668]; DPM1 (BioGRID) [PMID 33306668]; DRG1 (BioGRID) [PMID 33306668]; DSN1 (BioGRID) [PMID 33306668]; DYNLL1 (BioGRID) [PMID 33306668]; DYRK1A (BioGRID) [PMID 31024071]; E2F1 (BioGRID) [PMID 22580462, 27903963]; E2F3 (BioGRID) [PMID 22580460]; EBNA1BP2 (BioGRID) [PMID 33306668]; ECI2 (BioGRID) [PMID 33306668]; EDDM3B (BioGRID) [PMID 33306668]; EEF1B2 (BioGRID) [PMID 33306668]; EEF1G (BioGRID) [PMID 33306668]; EEF2 (BioGRID) [PMID 33306668]; EFTUD2 (BioGRID) [PMID 33306668]; EIF1B (BioGRID) [PMID 33306668]; EIF2A (BioGRID) [PMID 33306668]; EIF2AK2 (BioGRID) [PMID 33306668]; EIF2S1 (BioGRID) [PMID 33306668]; EIF2S2 (BioGRID) [PMID 33306668]; EIF2S3 (BioGRID) [PMID 33306668].
FZR1 interacts with EIF3A (BioGRID) [PMID 33306668]; EIF3B (BioGRID) [PMID 33306668]; EIF3CL (BioGRID) [PMID 33306668]; EIF3D (BioGRID) [PMID 33306668]; EIF3E (BioGRID) [PMID 33306668]; EIF3F (BioGRID) [PMID 33306668]; EIF3G (BioGRID) [PMID 33306668]; EIF3I (BioGRID) [PMID 33306668]; EIF3K (BioGRID) [PMID 33306668]; EIF3L (BioGRID) [PMID 33306668]; EIF3M (BioGRID) [PMID 33306668]; EIF4A1 (BioGRID) [PMID 33306668]; EIF4A3 (BioGRID) [PMID 33306668]; EIF4B (BioGRID) [PMID 33306668]; EIF4G1 (BioGRID) [PMID 33306668]; EIF4G2 (BioGRID) [PMID 33306668]; EIF5A (BioGRID) [PMID 33306668]; EIF5B (BioGRID) [PMID 33306668]; EIF6 (BioGRID) [PMID 33306668]; ELAVL1 (BioGRID) [PMID 33306668]; ELOB (BioGRID) [PMID 33306668]; ELOC (BioGRID) [PMID 33306668]; EMILIN1 (BioGRID) [PMID 17609108]; EPHA2 (BioGRID) [PMID 28205554]; EPHA4 (BioGRID) [PMID 21186356].
FZR1 interacts with EPRS1 (BioGRID) [PMID 33306668]; EPSTI1 (BioGRID) [PMID 25640309]; ERAL1 (BioGRID) [PMID 33306668]; ERBB2 (BioGRID) [PMID 28205554]; ERC2 (BioGRID) [PMID 33306668]; EXOSC1 (BioGRID) [PMID 33306668]; EXOSC2 (BioGRID) [PMID 33306668]; EXOSC4 (BioGRID) [PMID 33306668]; EXOSC5 (BioGRID) [PMID 33306668]; EXOSC6 (BioGRID) [PMID 33306668]; EXOSC7 (BioGRID) [PMID 33306668]; EXOSC9 (BioGRID) [PMID 33306668]; EYA1 (BioGRID) [PMID 23263983]; F2RL3 (BioGRID) [PMID 33306668]; FAM120A (BioGRID) [PMID 33306668]; FAM169A (BioGRID) [PMID 33306668]; FAM228B (BioGRID) [PMID 33306668]; FAM98A (BioGRID) [PMID 33306668]; FANCD2 (BioGRID) [PMID 22854063]; FARSA (BioGRID) [PMID 33306668]; FARSB (BioGRID) [PMID 33306668]; FASN (BioGRID) [PMID 33306668]; FAU (BioGRID) [PMID 33306668]; FBL (BioGRID) [PMID 33306668]; FBXO31 (BioGRID) [PMID 29343641].
FZR1 interacts with FBXO5 (IntAct/DIP/BioGRID/HPRD) [PMID 11751633, 11988738, 16921029, 23708001, 26083744, 28514442 and 4 more]; FECH (BioGRID) [PMID 33306668]; FGFR4 (BioGRID) [PMID 28205554]; FKBP5 (BioGRID) [PMID 33306668]; FLG2 (BioGRID) [PMID 33306668]; FLNA (BioGRID) [PMID 33306668]; FLNB (BioGRID) [PMID 33306668]; FLT4 (BioGRID) [PMID 33306668]; FMR1 (BioGRID) [PMID 25913861]; FNDC1 (BioGRID) [PMID 33306668]; FOXM1 (BioGRID) [PMID 18573889, 18758239, 24362530, 36119839]; FRG1 (BioGRID) [PMID 33306668]; FUS (BioGRID) [PMID 33306668]; FXN (BioGRID) [PMID 33306668]; FXR1 (BioGRID) [PMID 33306668]; FXR2 (BioGRID) [PMID 33306668]; G3BP1 (BioGRID) [PMID 33306668]; G3BP2 (BioGRID) [PMID 33306668]; GAPDH (BioGRID) [PMID 33306668]; GAPDHS (BioGRID) [PMID 33306668]; GAR1 (BioGRID) [PMID 33306668]; GDI2 (BioGRID) [PMID 33306668]; GJC1 (BioGRID) [PMID 33306668]; GLB1 (IntAct/BioGRID) [PMID 28514442, 33961781]; GLG1 (BioGRID) [PMID 33306668].
FZR1 interacts with GLIS2 (BioGRID) [PMID 28205554]; GLS (BioGRID) [PMID 27902968]; GMNN (DIP/BioGRID) [PMID 11562349, 21700221, 23708001, 29875408]; GNAS (BioGRID) [PMID 33306668]; GNL2 (BioGRID) [PMID 33306668]; GNL3 (BioGRID) [PMID 33306668]; GPRASP2 (BioGRID) [PMID 33306668]; GRB2 (BioGRID) [PMID 33306668]; GRIA1 (BioGRID) [PMID 21186356]; GRSF1 (BioGRID) [PMID 33306668]; GRWD1 (BioGRID) [PMID 33306668]; GTF3C1 (BioGRID) [PMID 33306668]; GTF3C3 (BioGRID) [PMID 33306668]; GTF3C4 (BioGRID) [PMID 33306668]; GTPBP1 (BioGRID) [PMID 33306668]; GTPBP10 (BioGRID) [PMID 33306668]; GTPBP4 (BioGRID) [PMID 33306668]; H1-0 (BioGRID) [PMID 33306668]; H1-10 (BioGRID) [PMID 33306668]; H2AX (BioGRID) [PMID 33306668]; H2BC12 (BioGRID) [PMID 33306668]; H2BC3 (BioGRID) [PMID 33306668]; HACD3 (BioGRID) [PMID 33306668]; HADHA (BioGRID) [PMID 33306668]; HADHB (BioGRID) [PMID 33306668].
FZR1 interacts with HAT1 (BioGRID) [PMID 33306668]; HCCS (IntAct/BioGRID) [PMID 26186194, 28514442, 33306668, 33961781]; HDAC1 (BioGRID) [PMID 33306668]; HDAC2 (BioGRID) [PMID 33306668]; HDLBP (BioGRID) [PMID 33306668]; HECW2 (BioGRID) [PMID 24163370]; HELLS (BioGRID) [PMID 33306668]; HELT (BioGRID) [PMID 33306668]; HHEX (BioGRID) [PMID 27097363]; HIF1A (BioGRID) [PMID 28205554]; HMOX1 (BioGRID) [PMID 33306668]; HNRNPA0 (BioGRID) [PMID 33306668]; HNRNPA1L2 (BioGRID) [PMID 33306668]; HNRNPA2B1 (BioGRID) [PMID 33306668]; HNRNPA3 (BioGRID) [PMID 33306668]; HNRNPAB (BioGRID) [PMID 33306668]; HNRNPC (BioGRID) [PMID 33306668]; HNRNPD (BioGRID) [PMID 33306668]; HNRNPDL (BioGRID) [PMID 33306668]; HNRNPF (BioGRID) [PMID 33306668]; HNRNPH1 (BioGRID) [PMID 26760575]; HNRNPH2 (BioGRID) [PMID 33306668]; HNRNPH3 (BioGRID) [PMID 33306668]; HNRNPK (BioGRID) [PMID 33306668]; HNRNPL (BioGRID) [PMID 33306668].
FZR1 interacts with HNRNPM (BioGRID) [PMID 33306668]; HNRNPR (BioGRID) [PMID 33306668]; HNRNPU (BioGRID) [PMID 33306668]; HOXD13 (BioGRID) [PMID 27097363]; HSD17B10 (BioGRID) [PMID 33306668]; HSF2 (BioGRID) [PMID 20937767]; HSP90AA1 (BioGRID) [PMID 33306668]; HSP90AB1 (BioGRID) [PMID 33306668]; HSPA1L (BioGRID) [PMID 33306668]; HSPA2 (IntAct/BioGRID) [PMID 28514442, 33961781]; HSPA4 (BioGRID) [PMID 33306668]; HSPA4L (BioGRID) [PMID 33306668]; HSPA5 (BioGRID) [PMID 33306668]; HSPA6 (BioGRID) [PMID 33306668]; HSPA8 (BioGRID) [PMID 33306668]; HSPA9 (BioGRID) [PMID 33306668]; HSPB1 (BioGRID) [PMID 33306668]; HSPBP1 (BioGRID) [PMID 33306668]; HSPH1 (BioGRID) [PMID 33306668]; HUWE1 (BioGRID) [PMID 33306668]; ID1 (BioGRID) [PMID 18372912, 35440621]; ID2 (BioGRID) [PMID 35440621]; ID4 (BioGRID) [PMID 33306668, 35440621]; IFRD1 (BioGRID) [PMID 33306668]; IGF2BP1 (BioGRID) [PMID 33306668].
FZR1 interacts with IGF2BP2 (BioGRID) [PMID 33306668]; IGF2BP3 (BioGRID) [PMID 33306668]; IGKV2D-40 (BioGRID) [PMID 33306668]; ILF2 (BioGRID) [PMID 33306668]; ILF3 (BioGRID) [PMID 33306668]; IPO5 (BioGRID) [PMID 33306668]; IPO8 (BioGRID) [PMID 33306668]; IQGAP3 (BioGRID) [PMID 33306668]; IRS4 (BioGRID) [PMID 33306668]; IST1 (BioGRID) [PMID 21439932]; IWS1 (BioGRID) [PMID 33306668]; JUN (BioGRID) [PMID 33306668]; KANSL1 (BioGRID) [PMID 33306668]; KAT2A (BioGRID) [PMID 28205554]; KAT2B (BioGRID) [PMID 33306668]; KCTD17 (BioGRID) [PMID 33306668]; KCTD2 (BioGRID) [PMID 33306668]; KCTD5 (BioGRID) [PMID 33306668]; KHDRBS1 (BioGRID) [PMID 33306668]; KHSRP (BioGRID) [PMID 33306668]; KIF11 (BioGRID) [PMID 33306668]; KIF14 (BioGRID) [PMID 31586073]; KIF18B (BioGRID) [PMID 29549242]; KIF22 (BioGRID) [PMID 33306668]; KIFC1 (BioGRID) [PMID 33306668].
FZR1 interacts with KIN (BioGRID) [PMID 33306668]; KMT5A (BioGRID) [PMID 20966048]; KPNA3 (BioGRID) [PMID 33306668]; KPNB1 (BioGRID) [PMID 33306668]; KRI1 (BioGRID) [PMID 33306668]; KRR1 (BioGRID) [PMID 33306668]; KRT14 (BioGRID) [PMID 33306668]; KRT16 (BioGRID) [PMID 33306668]; KRT17 (BioGRID) [PMID 33306668]; KRT5 (BioGRID) [PMID 33306668]; KRT6A (BioGRID) [PMID 33306668]; KRT8 (BioGRID) [PMID 33306668]; LAMP2 (BioGRID) [PMID 33306668]; LARP1 (BioGRID) [PMID 33306668]; LARP1B (BioGRID) [PMID 33306668]; LARP4 (BioGRID) [PMID 33306668]; LARP4B (BioGRID) [PMID 33306668]; LARP7 (BioGRID) [PMID 33306668]; LATS2 (BioGRID) [PMID 28205554]; LDHA (BioGRID) [PMID 33306668]; LDHB (BioGRID) [PMID 33306668]; LGALS7 (BioGRID) [PMID 33306668]; LGALS7B (BioGRID) [PMID 33306668]; LMAN2 (BioGRID) [PMID 33306668]; LNP1 (BioGRID) [PMID 27097363].
FZR1 interacts with LRP1 (BioGRID) [PMID 33306668]; LRPPRC (BioGRID) [PMID 33306668]; LRRC46 (IntAct/BioGRID) [PMID 26186194, 28514442, 33961781]; LRRC47 (BioGRID) [PMID 33306668]; LRRC59 (BioGRID) [PMID 33306668]; LSM12 (BioGRID) [PMID 33306668]; LSM14B (BioGRID) [PMID 33306668]; LSM2 (BioGRID) [PMID 33306668]; LSM3 (BioGRID) [PMID 33306668]; LSM4 (BioGRID) [PMID 33306668]; LTV1 (BioGRID) [PMID 33306668]; LYAR (BioGRID) [PMID 33306668]; MAD2L2 (IntAct/BioGRID) [PMID 11459826, 17719540, 24100295]; MAGED1 (BioGRID) [PMID 33306668]; MAGED2 (BioGRID) [PMID 33306668]; MAGT1 (BioGRID) [PMID 33306668]; MAK (IntAct/BioGRID) [PMID 21986944]; MAP2K3 (BioGRID) [PMID 28205554]; MAP2K5 (BioGRID) [PMID 28205554]; MAP3K5 (BioGRID) [PMID 28205554]; MAP4 (BioGRID) [PMID 33306668]; MAP7D1 (BioGRID) [PMID 33306668]; MAPK4 (BioGRID) [PMID 33306668]; MAPK8 (BioGRID) [PMID 20581839]; MARCKS (BioGRID) [PMID 33306668].
FZR1 interacts with MARS1 (BioGRID) [PMID 33306668]; MASP2 (BioGRID) [PMID 33306668]; MAT2A (BioGRID) [PMID 33306668]; MATR3 (BioGRID) [PMID 33306668]; MAZ (BioGRID) [PMID 33306668]; MCL1 (BioGRID) [PMID 33306668]; MCM3 (BioGRID) [PMID 33306668]; MCM5 (BioGRID) [PMID 33306668]; MCM7 (BioGRID) [PMID 33306668]; MCPH1 (BioGRID) [PMID 29150431]; MCRIP1 (BioGRID) [PMID 33306668]; MDC1 (BioGRID) [PMID 22990118]; MED4 (BioGRID) [PMID 33306668]; MED6 (BioGRID) [PMID 33306668]; MET (BioGRID) [PMID 28205554]; MKRN1 (BioGRID) [PMID 33306668]; MOAP1 (BioGRID) [PMID 22529100]; MORF4L1 (BioGRID) [PMID 33306668]; MORF4L2 (BioGRID) [PMID 33306668]; MOV10 (BioGRID) [PMID 33306668]; MPHOSPH6 (BioGRID) [PMID 33306668]; MRFAP1 (BioGRID) [PMID 33306668]; MRPL1 (BioGRID) [PMID 33306668]; MRPL12 (BioGRID) [PMID 33306668]; MRPL14 (BioGRID) [PMID 33306668].
FZR1 interacts with MRPL17 (BioGRID) [PMID 33306668]; MRPL18 (BioGRID) [PMID 33306668]; MRPL27 (BioGRID) [PMID 33306668]; MRPL4 (BioGRID) [PMID 33306668]; MRPL40 (BioGRID) [PMID 33306668]; MRPL41 (BioGRID) [PMID 33306668]; MRPL46 (BioGRID) [PMID 33306668]; MRPL55 (BioGRID) [PMID 33306668]; MRPS15 (BioGRID) [PMID 33306668]; MRPS16 (BioGRID) [PMID 33306668]; MRPS17 (BioGRID) [PMID 33306668]; MRPS18A (BioGRID) [PMID 33306668]; MRPS18B (BioGRID) [PMID 33306668]; MRPS2 (BioGRID) [PMID 33306668]; MRPS21 (BioGRID) [PMID 33306668]; MRPS22 (BioGRID) [PMID 33306668]; MRPS23 (BioGRID) [PMID 33306668]; MRPS24 (BioGRID) [PMID 33306668]; MRPS25 (BioGRID) [PMID 33306668]; MRPS26 (BioGRID) [PMID 33306668]; MRPS27 (BioGRID) [PMID 33306668]; MRPS28 (BioGRID) [PMID 33306668]; MRPS31 (BioGRID) [PMID 33306668]; MRPS34 (BioGRID) [PMID 33306668]; MRPS35 (BioGRID) [PMID 33306668].